Set: CELL PERIPHERY
Species: Homo sapiens
Database: Enrichr library COMPARTMENTS Experimental 2025
Set type: proteins located in a subcellular compartment
Resource: https://compartments.jensenlab.org/Search

Genes (1000):
AADAT, AAK1, ABCA7, ABCB11, ABCB4, ABCC1, ABCC3, ABCC6, ABCD1, ABCG2, ABHD3, ABTB1, ACAP2, ACHE, ACIN1, ACLY, ACOD1, ACOT9, ACOX1, ACTN1, ACTR6, ADA, ADAM10, ADAM12, ADAM2,
ADAMTSL4, ADCK5, ADD1, ADD3, ADPRHL1, ADRM1, ADSS2, AFAP1L1, AFAP1L2, AFDN, AFG1L, AGRN, AHNAK, AHNAK2, AKAP10, AKAP11, AKAP12, AKR1C1, AKT3, ALDH1A3, ALDH3A1, AMACR, AMDHD1, AMOTL2, AMPH,
ANK2, ANKEF1, ANKIB1, ANKRA2, ANKRD13A, ANKRD42, ANKRD45, ANO2, ANXA1, ANXA13, AP3B2, APBA2, APBB1, APOB, ARB2A, ARFGAP2, ARHGAP18, ARHGAP22, ARHGAP23, ARHGAP29, ARHGAP33, ARHGAP36, ARHGAP40, ARHGEF1, ARHGEF11,
ARHGEF12, ARHGEF26, ARHGEF28, ARID2, ARID5B, ARK2C, ARL3, ARL4C, ARL6, ARMC12, ARMCX5, ARMCX5-GPRASP2, ARVCF, ASH2L, ASPM, ASPSCR1, ATG3, ATIC, ATOX1, ATP10D, ATP13A3, ATP23, ATP2B1, ATP2B3, ATP2B4,
ATP6AP1, ATP8B1, ATXN10, AVEN, AVPI1, AXIN2, B2M, BACE1, BAG3, BAIAP2, BAIAP2L1, BASP1, BBS4, BCAR1, BCAR3, BCORL1, BFSP1, BFSP2, BICD2, BLOC1S6, BLTP3B, BLVRB, BMPR2, BNIP2, BOC,
BORCS5, BRCA1, BRD1, BSDC1, BST2, BTN2A1, BTN3A3, BTRC, BZW2, C1QBP, C5AR1, CA9, CADPS, CALD1, CALML5, CARNMT1, CASP4, CATSPER2, CAVIN1, CBY2, CCAR2, CCBE1, CCDC107, CCDC112, CCDC124,
CCDC15, CCDC24, CCDC59, CCDC62, CCDC69, CCDC8, CCDC81, CCDC97, CCNT2, CCNYL1, CCT3, CD2AP, CD38, CD4, CD44, CD46, CD47, CD79B, CD81, CD9, CD99L2, CDAN1, CDC42EP1, CDC42EP4, CDC42SE2,
CDH2, CDH4, CDIPT, CDK16, CDV3, CELSR1, CEP295, CEP57L1, CEP89, CFAP157, CFAP299, CFAP410, CFAP97, CFL2, CFLAR, CGN, CHD1L, CHD9, CHMP2A, CIAO3, CIB1, CIP2A, CKAP2L, CKAP5, CLCN6,
CLDN4, CLEC16A, CLMP, CLTB, CMTM4, CNKSR2, CNNM4, CNOT12, CNTD1, COBL, COBLL1, COG3, COL16A1, COL6A2, COQ8B, CORO1B, CORO2A, CORO2B, COX6B2, COX7A2L, CREB5, CRIP2, CRKL, CRLF3, CROCC,
CRYAB, CRYL1, CSDE1, CSTB, CTNNB1, CTNNBIP1, CTNND1, CTSF, CUL4B, CX3CL1, CXADR, CYBC1, CYP20A1, DAAM1, DAB2, DBN1, DCAF16, DCBLD2, DCTN6, DCUN1D2, DDAH1, DDIAS, DDX23, DDX50, DDX60L,
DENND10, DENND1C, DENND6B, DFFA, DHDDS, DHPS, DHRS7B, DHX34, DIAPH3, DIS3L, DNAAF1, DNAH6, DNAJB4, DNAJC6, DNAJC9, DOCK2, DOCK9, DPYSL2, DQX1, DRC4, DRC8, DSG2, DUS1L, EBAG9, EDNRA,
EDNRB, EEF1AKMT1, EEF2, EEIG2, EFCAB7, EFHC1, EFR3A, EGFR, EHBP1, EHBP1L1, EHMT1, EIF2B2, EIF2B3, EIF4B, EIF5, EIF5B, ELMO3, ENAH, ENKD1, ENO1, ENO3, ENTREP3, EPB41, EPB41L2, EPB41L3,
EPB41L5, EPS8L2, ERAP1, ERBB2, ERBB3, ERBIN, ERC1, ERC2, ERLIN2, ERV3-1, ESD, ETNK1, EVA1A, EXOC1, EXOC7, EZR, F13A1, FABP2, FABP5, FAIM, FAM193A, FAM222A, FANCI, FARS2, FASN,
FBLN5, FBLN7, FBN1, FBXO38, FBXO46, FCAR, FCHSD2, FEN1, FGD1, FHIT, FIGN, FILIP1L, FKBP2, FLACC1, FLAD1, FLCN, FLNA, FLNB, FLNC, FMNL3, FNIP2, FSCN1, FSD1L, FTCD, FTO,
FYB1, FZD1, FZD6, FZR1, GADL1, GAPDH, GCA, GCC1, GCLM, GFOD1, GFRA3, GINM1, GLE1, GLRX, GLRX3, GNAI2, GNG2, GNPDA1, GOLPH3L, GPATCH1, GPATCH2, GPBP1, GPR156, GPRC5A, GPRIN1,
GPX4, GRAMD1A, GSR, GSTP1, GTSE1, GUCA1ANB-GUCA1A, HAPLN3, HAUS7, HCFC2, HDAC8, HELZ, HENMT1, HERPUD1, HIC2, HINT1, HIP1R, HMGCS1, HMOX1, HOMER3, HPS3, HRNR, HROB, HSCB, HSH2D, HSPB1,
HTRA3, HUNK, HYCC1, HYI, HYLS1, ICAM1, IFI30, IFRD1, IKZF3, IKZF5, IL12RB2, IL13, IL15RA, IL16, IL21R, IL6ST, IL7R, INCENP, ING1, ING5, INTS12, IQGAP1, IQGAP2, IRAK4, ITGA3,
ITGA7, ITGB1, ITGB5, ITGB7, ITGB8, ITPRID2, ITSN1, ITSN2, JAG1, JAZF1, JMJD4, JPT2, KANSL1, KANSL2, KATNB1, KATNIP, KCNA6, KCNC2, KCNH1, KDF1, KIAA1958, KIF13B, KIF17, KIF18B, KIF19,
KIF26A, KIF26B, KIF5C, KIRREL1, KLC3, KLF9, KLHL41, KLHL7, KLK10, KMT2D, KNOP1, KNTC1, KPTN, KRTAP25-1, L1CAM, L3MBTL1, LAMA4, LAMTOR1, LASP1, LAX1, LGALS1, LGALS3, LGR6, LIG4, LIMA1,
LLGL1, LMCD1, LMTK2, LNX2, LONRF1, LPAR1, LPIN2, LRBA, LRCH2, LRP12, LRRC14, LRRC17, LRRC45, LRRC69, LRRC7, LRRC71, LRRFIP1, LRRFIP2, LRRIQ3, LSR, LY6K, LYST, LZTS1, LZTS2, MADD,
MAP2K1, MAP3K21, MAP4, MAP4K1, MAP4K5, MARCHF10, MARCHF7, MARCKS, MBD3L1, MCAM, MCF2L2, MCMBP, MCOLN1, MDGA1, MDH2, MED28, MEPCE, METAP2, MFAP1, MFSD2A, MIB1, MICAL1, MIMS2, MISP, MKRN3,
MLF2, MMACHC, MMP15, MNMIP1, MPHOSPH8, MPHOSPH9, MPL, MRNIP, MRPL42, MSH6, MSN, MTM1, MTPN, MUC1, MYB, MYBL1, MYH9, MYO10, MYO1B, MYO1E, MYO9A, MYOF, N4BP2, NCAM1, NCK1,
NCKAP5, NCS1, NDUFAF6, NEDD9, NELL2, NEO1, NF2, NFE2L2, NFKBIA, NFX1, NGEF, NGFR, NHERF1, NHERF2, NHSL3, NIBAN1, NIBAN2, NKTR, NMBR, NMT1, NMT2, NPFFR2, NPR1, NPRL2, NR2C1,
NSFL1C, NT5E, NTSR1, NUBP2, NUDCD3, NUDT16L1, NUP35, NUP43, NUP58, NUS1, NVL, OAS3, OBSCN, OCIAD2, OCLN, ODR4, OGT, OLIG2, OLIG3, OLR1, OPHN1, OR8S1, ORC6, OSBPL10, OSCP1,
PACRGL, PACSIN3, PAFAH1B2, PAK1IP1, PALLD, PALM, PALS1, PANX1, PAPPA, PARP14, PARP6, PAWR, PCBD2, PCDHAC2, PCDHB16, PCDHB4, PCLO, PDAP1, PDCD2, PDCD7, PDE4D, PDGFC, PDHX, PDIA5, PDLIM5,
PDS5A, PDZD2, PDZD8, PEAK1, PEBP1, PFDN1, PGRMC2, PHACTR4, PHF20L1, PHGDH, PHLDA1, PIGB, PIGN, PIGQ, PIGX, PIP5K1A, PKD2L2, PKM, PKN1, PKN2, PLAA, PLAU, PLCB1, PLCD3, PLCD4,
PLEKHA4, PLEKHO2, PLTP, PNCK, PPFIBP1, PPM1F, PPP1CB, PPP1R12B, PPP1R13B, PPP1R16A, PPP1R42, PPP1R9B, PPP2R1B, PPP4C, PPP6R3, PPTC7, PRC1, PRDX5, PRKCA, PRKCH, PRKCSH, PRKCZ, PRKD1, PRMT7, PROSER2,
PRPF19, PRPF40B, PRR7, PRRT3, PSMC5, PSMC6, PSMD9, PSTPIP2, PTAFR, PTCD3, PTPN12, PTPN4, PTPRJ, PTPRN2, PTPRS, PYGL, QKI, RAB13, RAB23, RAB27B, RAB3GAP2, RAB8A, RABEPK, RALGAPA2, RAPH1,
RAPSN, RASAL1, RASAL2, RASD2, RASSF1, RASSF3, RBM33, RC3H1, RCCD1, RCSD1, RDX, RELL1, RELN, REPS1, RET, REXO2, RGPD1, RGS10, RIC8A, RILPL1, RIOK2, RIOK3, RIPK1, RNF114, RNF145,
RNF146, RNF149, RNF166, ROBO1, ROM1, RPE, RPGRIP1L, RPIA, RRM1, RRP8, RSAD1, RSBN1L, RSPH3, RTL4, RTN4R, RYR2, S100A13, S100A14, S100A2, SAAL1, SAMD4A, SAMHD1, SCAMP4, SCEL, SCIN,
SCNN1D, SCRIB, SDC4, SDE2, SEPTIN3, SEPTIN7, SERPINB3, SETDB1, SETDB2, SFSWAP, SH3BGRL, SH3PXD2B, SHANK1, SHROOM2, SHTN1, SIGLEC10, SIN3B, SIPA1, SIPA1L1, SIX2, SKA3, SLC16A1, SLC16A2, SLC16A3, SLC17A5,
SLC19A1, SLC1A5, SLC22A14, SLC25A15, SLC25A2, SLC25A21, SLC26A8, SLC2A1, SLC30A1, SLC35F5, SLC36A4, SLC38A5, SLC38A7, SLC39A14, SLC3A2, SLC41A3, SLC43A1, SLC45A4, SLC46A1, SLC46A3, SLC4A1AP, SLC4A2, SLC4A7, SLC5A3, SLC7A5,
SLC9A1, SLC9A3, SLCO1B3, SLK, SLTM, SMAD1, SMAGP, SMAP1, SMG9, SMOX, SMPD2, SNAP23, SNCG, SNX33, SNX9, SORCS1, SORT1, SP3, SPART, SPATA2L, SPATC1L, SPG11, SPHK1, SPINT1, SQLE,
SRC, SRD5A3, SRFBP1, SRP72, SRPK1, SRPRB, SRRM3, SSH1, SSH3, STAG2, STAMBP, STAMBPL1, STAT2, STIP1, STK17B, STOML2, STUB1, STX18, STX4, SUCLG1, SUCLG2, SUGT1, SUPT6H, SURF2, SVIL,
SYMPK, SYNC, SYT4, TADA2B, TAPT1, TASP1, TBC1D30, TBC1D9B, TBCE, TBCK, TCHP, TCP1, TDG, TDO2, TDRKH, TEKT2, TENT4B, TES, TEX35, TEX9, TFDP2, TGM2, THBS2, TIGD7, TIMD4,
TJP2, TM2D2, TMEM186, TMEM192, TMEM205, TMEM218, TMEM222, TMEM237, TMEM245, TMEM266, TMEM43, TMEM63B, TMEM97, TMPRSS4, TNFRSF12A, TNKS, TOLLIP, TOM1, TOX4, TP53BP2, TPD52, TPGS1, TPRN, TRAPPC14, TRDN,
TRIM44, TRIM69, TRIM71, TRIML2, TRIP6, TRMT10B, TRMU, TRPM4, TSC1, TSG101, TSHZ2, TSPYL2, TTC17, TTC23, TTF1, TTLL10, TULP3, TWF2, TXNDC11, TXNIP, TYW3, UAP1, UBAC1, UBAP1, UBASH3B,
UBE2C, UBE2D1, UBE2D2, UBE2D4, UBE2QL1, UBE2S, UBQLN2, UBR2, UBTD1, UBXN10, UPF3A, UQCC1, USP2, USP20, USP25, USP4, USPL1, UTRN, VANGL1, VASP, VCPIP1, VIL1, VPS50, VPS8, VWA5B1,
WASF2, WBP4, WDFY3, WDR12, WDR53, WDR6, WNT8A, WWP1, WWTR1, XPC, XPO6, XRN1, YES1, YIPF4, YOD1, YTHDC1, ZBTB33, ZC3H11A, ZC3H12A, ZCCHC3, ZDBF2, ZDHHC20, ZDHHC5, ZFP90, ZFYVE28,
ZHX2, ZMYND10, ZNF18, ZNF185, ZNF197, ZNF2, ZNF227, ZNF277, ZNF397, ZNF503, ZNF518B, ZNF598, ZNF599, ZNF620, ZNF646, ZNF655, ZNF706, ZNF717, ZNF783, ZNF79, ZNF839, ZRANB3, ZSCAN22, ZSWIM1, ZSWIM8
